retinal metabolic process
Mus musculus, Gene Ontology annotations

The chemical reactions and pathways involving retinal, a compound that plays an important role in the visual process in most vertebrates. In the retina, retinal combines with opsins to form visual pigments. Retinal is one of the forms of vitamin A.

Identifier: GO:0042574
Synonyms: retinal metabolism; retinaldehyde metabolic process; retinaldehyde metabolism
Parent terms: is a retinoid metabolic process; is a aldehyde metabolic process; is a olefinic compound metabolic process
Aspect: biological process
Evidence codes: IBA biological aspect of ancestor; IC inferred by curator; IDA direct assay; IEA electronic annotation; IGI genetic interaction; IMP mutant phenotype; ISO sequence orthology; ISS sequence or structural similarity; NAS non-traceable author statement

Genes annotated directly (16):
- Abca4 (ATP-binding cassette, sub-family A member 4): involved in, ISS; IEA; ISO
- Akr1b10 (aldo-keto reductase family 1, member B10): involved in, ISO; IEA
- Akr1b8 (aldo-keto reductase family 1, member B8): involved in, IEA
- Aldh1a2 (aldehyde dehydrogenase family 1, subfamily A2): acts upstream of or within, IDA PMID:12610736
- Aldh1a3 (aldehyde dehydrogenase family 1, subfamily A3): involved in, IEA; ISO
- Aldh8a1 (aldehyde dehydrogenase 8 family, member A1): acts upstream of or within, IC PMID:12519776 | involved in, ISS; IEA; ISO
- Bco1 (beta-carotene oxygenase 1): acts upstream of or within, IGI with Bco2 (occurs in intestine) PMID:25701869 | involved in, IMP PMID:15951442; IBA; IEA; ISO
- Bco2 (beta-carotene oxygenase 2): acts upstream of or within, IGI with Bco1 (occurs in intestine) PMID:25701869 | involved in, NAS PMID:11278918; IBA
- Cyp1b1 (cytochrome P450, family 1, subfamily b, polypeptide 1): involved in, IDA PMID:15258110; IEA; ISO
- Dhrs4 (dehydrogenase/reductase 4): acts upstream of or within, IDA PMID:12680773 | involved in, IBA
- Rbp4 (retinol binding protein 4, plasma): acts upstream of or within, IMP PMID:11562477
- Rdh10 (retinol dehydrogenase 10 (all-trans)): involved in, IEA; ISO
- Rdh11 (retinol dehydrogenase 11): acts upstream of or within, ISO PMID:12807874
- Rdh13 (retinol dehydrogenase 13 (all-trans and 9-cis)): involved in, ISS; IBA; IEA; ISO
- Rpe65 (retinal pigment epithelium 65): acts upstream of or within, IMP PMID:11897783 | involved in, IBA; ISO; IEA
- Sdr16c5 (short chain dehydrogenase/reductase family 16C, member 5): involved in, IBA; IEA; ISO
